ABplpaaapp
Caenorhabditis elegans, WormBase anatomy annotations

embryonic cell

Identifier: WBbt:0005877
Parent terms: is a embryonic cell

Genes expressed here (5):
- nhr-2 (Nuclear hormone receptor family member nhr-2): uncertain, WBPaper00002779
- egl-18 (Putative transcription factor egl-18): WBPaper00004833 | enriched, WBPaper00061340
- elt-6 (Transcription factor elt-6): WBPaper00004833
- ten-1 (EGF-like domain-containing protein;Teneurin-1;Tox-GHH domain-containing protein): WBPaper00025239
- hcp-3 (Histone H3-like centromeric protein hcp-3): uncertain, WBPaper00005281

Genes expressed here: WBPaper00040986 (4):
- ceh-41 (Homeobox domain-containing protein)
- F21D5.9 (C2H2-type domain-containing protein)
- ama-1 (DNA-directed RNA polymerase II subunit RPB1)
- zip-8 (bZIP transcription factor 8)

Genes expressed here: enriched, WBPaper00061340 (299):
rabr-1, kbp-2, gcna-1, ceh-32, crb-1, lnp-1, mix-1, fbxb-45, mdt-18, cdh-12, sri-57, dlc-3, air-1, sas-7, C50F2.2, K01A2.10, mes-4, mcm-7, K06A5.2, spdl-1, egl-43, ZK1248.19, Y94H6A.3, Y37E3.30, ZK792.4,
gmn-1, hil-3, pri-2, F44E5.5, C42D4.18, swsn-2.2, hlh-3, fbxb-70, egl-1, fbxb-10, pcn-1, fbxc-44, F22E5.20, Y37E11AM.2, daf-19, ced-4, sap-49, ari-1.4, efl-3, isw-1, enee-1, C09G4.4, mec-12, F44E5.4, frm-2,
F19B10.13, pen-2, cca-1, T05B4.13, dscc-1, fbxb-76, mdss-1, sas-5, sym-4, skr-16, rae-1, ZK930.6, F26F4.8, igcm-4, ect-2, taf-6.1, pafo-1, erh-2, D2023.6, zhit-1, brd-1, snpc-1.1, mcm-4, pptr-2, fbxb-93,
npp-16, polk-1, dnsn-1, fbxb-44, ZK973.11, Y37E11AL.3, pold-2, Y54E2A.10, snu-66, cyb-3, ctf-18, M03B6.4, citk-1, smc-4, dyf-7, C06E7.4, fbxb-37, frm-4, F58D2.5, vab-3, sss-1, F33H2.3, mig-13, hsp-16.41, agr-1,
sdz-10, C50B6.3, F55C9.15, srh-201, rcor-1, ZK484.6, F54E7.9, ran-1, dlc-4, AH9.3, cpf-1, C17G1.5, C03A7.2, tim-1, hcp-2, set-1, fbxb-41, hsp-16.2, Y47D3A.1, F58D2.2, orc-3, gip-2, sup-35, ctf-8, JC8.4,
C50F4.6, bath-38, mrps-14, smu-1, F45E4.6, fbxb-18, ZC21.10, gtl-1, sdz-9, fbxl-2, klp-19, clc-9, hmg-6, zyg-1, icp-1, M01F1.4, rpn-11, his-24, Y27F2A.8, C09G5.7, F26A1.1, F58A4.6, dex-1, nop-1, mdf-2,
lipl-7, fbxb-111, kle-2, mom-5, fzy-1, cdk-1, sma-4, swd-2.2, K04F10.2, F54E12.2, spd-2, pif-1, shc-2, ins-2, div-1, ugt-50, tyr-1, dsh-2, hmg-1.1, rmh-2, smrn-1, Y45G5AM.7, crim-1, cest-34, let-504,
ins-3, smu-2, cdt-1, E01G6.2, unc-84, swsn-9, inft-2, cav-1, gpr-2, F01D4.5, Y47G6A.31, T10E9.2, K08F4.3, wapl-1, Y17D7C.6, fbxb-42, Y39G8B.2, rege-1, C40A11.4, E01G4.5, orc-1, spig-12, F47B10.9, unc-129, hsp-70,
far-7, bud-13, tbb-4, hil-2, fbxb-43, T16A1.10, knl-2, ztf-11, bmk-1, ins-11, F46H5.3, sdz-4, gex-2, mdt-30, C48D1.1, Y39G10AR.9, top-2, C05C12.1, Y50E8A.5, lin-17, mig-21, air-2, mrp-6, pcaf-1, hrpa-1,
gnrr-6, C27A7.5, str-81, mis-12, C04A11.2, kin-10, Y41D4A.3, fan-1, Y75B8A.18, T05H4.11, ttc-5, htz-1, soem-1, his-60, srh-271, ces-2, tpxl-1, fbxc-19, T16A1.2, elof-1, dog-1, sws-1, cutl-29, unc-83, mom-4,
apr-1, Y57G11C.51, E02C12.11, mec-15, rsa-2, C13F10.6, cks-1, K10D6.4, lelo-3, Y57G11C.46, citk-2, knl-3, coh-4, pri-1, skpt-1, lsm-5, rfc-3, sgo-1, Y23H5A.2, F58D2.4, rba-1, plk-1, sysm-1, ceh-21, capg-2,
efl-1, C17C3.5, spe-57, cec-5, fbxb-100, cank-26, cdl-1, F21D9.11, tofu-6, gsp-4, ast-1, fbxa-23, C08F1.10, nep-10, C10A4.3, unc-75, Y69A2AR.28, asp-4, cyb-1, C43D7.8, C13F10.5, skr-19, F37A4.2, F53H1.4
